# negative regulation of toll-like receptor 2 signaling pathway (GO:0034136)

Organism: Homo sapiens
Source: miEAA, GO Annotations indirect mature

microRNAs (145):
hsa-miR-26b-5p hsa-miR-95-5p hsa-miR-4659b-3p hsa-miR-891a-3p hsa-let-7b-5p hsa-miR-548ae-3p hsa-miR-6837-3p hsa-miR-548aq-3p hsa-miR-7153-3p hsa-miR-6805-5p hsa-miR-2278 hsa-miR-6821-3p hsa-miR-10b-3p hsa-miR-4801 hsa-miR-4643 hsa-miR-122-5p hsa-miR-1245a hsa-miR-877-3p hsa-miR-8079 hsa-miR-412-3p hsa-miR-4777-5p hsa-miR-3663-5p hsa-miR-519c-5p hsa-miR-520c-5p hsa-miR-32-5p
hsa-miR-505-3p hsa-miR-6499-3p hsa-miR-6848-3p hsa-miR-29a-3p hsa-miR-26a-5p hsa-miR-130a-5p hsa-miR-548am-3p hsa-miR-519a-5p hsa-miR-4716-3p hsa-miR-6513-3p hsa-miR-4755-3p hsa-miR-4458 hsa-miR-3658 hsa-miR-4659a-3p hsa-miR-526a-5p hsa-miR-518e-5p hsa-miR-5582-3p hsa-miR-504-3p hsa-miR-676-5p hsa-miR-3913-5p hsa-miR-518f-5p hsa-miR-3122 hsa-miR-24-3p hsa-let-7d-5p hsa-miR-522-5p
hsa-miR-573 hsa-miR-221-3p hsa-miR-548aj-3p hsa-let-7g-5p hsa-miR-564 hsa-miR-1297 hsa-miR-3148 hsa-miR-548x-3p hsa-miR-6732-5p hsa-miR-625-5p hsa-miR-3611 hsa-miR-520g-5p hsa-miR-23c hsa-miR-4500 hsa-miR-640 hsa-miR-4668-5p hsa-miR-205-5p hsa-miR-335-3p hsa-miR-4465 hsa-miR-6513-5p hsa-miR-5698 hsa-miR-187-5p hsa-miR-378a-5p hsa-miR-19a-5p hsa-miR-5693
hsa-let-7i-5p hsa-miR-627-3p hsa-miR-98-5p hsa-miR-4789-3p hsa-miR-23b-3p hsa-miR-548j-3p hsa-miR-6131 hsa-miR-6843-3p hsa-miR-4639-3p hsa-miR-3688-3p hsa-miR-4709-3p hsa-miR-4670-3p hsa-miR-548v hsa-miR-6794-5p hsa-miR-4731-3p hsa-miR-6790-3p hsa-miR-34a-5p hsa-miR-18a-5p hsa-miR-5093 hsa-miR-6795-3p hsa-miR-21-5p hsa-miR-6875-3p hsa-miR-17-5p hsa-miR-196b-5p hsa-miR-141-5p
hsa-miR-4278 hsa-let-7a-5p hsa-miR-466 hsa-miR-2681-5p hsa-let-7e-5p hsa-miR-3185 hsa-miR-4729 hsa-miR-3616-5p hsa-miR-3135b hsa-miR-4430 hsa-miR-6507-5p hsa-miR-519b-5p hsa-miR-5692a hsa-miR-32-3p hsa-miR-374a-5p hsa-miR-501-5p hsa-miR-4330 hsa-miR-29b-3p hsa-miR-4635 hsa-miR-628-5p hsa-miR-5700 hsa-miR-1304-3p hsa-miR-548ah-3p hsa-miR-19a-3p hsa-miR-19b-3p
hsa-miR-6754-3p hsa-miR-4667-3p hsa-miR-222-3p hsa-let-7f-5p hsa-miR-125b-5p hsa-miR-125a-5p hsa-miR-23a-3p hsa-miR-3652 hsa-miR-450a-1-3p hsa-miR-580-5p hsa-miR-518d-5p hsa-miR-6794-3p hsa-miR-548c-3p hsa-miR-3679-3p hsa-miR-6887-3p hsa-miR-523-5p hsa-miR-586 hsa-miR-143-5p hsa-let-7c-5p hsa-miR-6826-3p
